# Hand eczema

Organism: Homo sapiens
Source: DisGeNET, all sources
Class: Disease or Syndrome

Score 0.1 to 0.3 (1):
FLG

Score below 0.1, mostly text-mined (16):
- SPINK5 (serine peptidase inhibitor Kazal type 5)
- EGF (epidermal growth factor)
- EGFR (epidermal growth factor receptor)
- IL4 (interleukin 4)
- IL5 (interleukin 5)
- IL13 (interleukin 13)
- ITPR3 (inositol 1,4,5-trisphosphate receptor type 3)
- NHS (NHS actin remodeling regulator)
- PSMB9 (proteasome 20S subunit beta 9)
- CXCL12 (C-X-C motif chemokine ligand 12)
- TNF (tumor necrosis factor)
- VCAM1 (vascular cell adhesion molecule 1)
- MARCHF1 (membrane associated ring-CH-type finger 1)
- SCIN (scinderin)
- AQP10 (aquaporin 10)
- IL31 (interleukin 31)

UMLS: C0239816
